Organism: Homo sapiens
Source: Harmonizome dataset GeneRIF Biological Term Annotations
Set type: biological term
Association: gene-biological term associations from literature-supported statements describing functions of genes
Measurement: association by literature curation

Genes (224):
TMSB10, PANX1, ANXA2, CRH, CD47, BCL2, CSF2, TNNI3, HLA-E, KCNQ1, APOA1, SELL, ADRB2, NR3C2, PECAM1, IFNG, REXO1L1P, HRH2, SMARCB1, CRHBP, BCL2L1, IL12B, KIR2DL3, SLC6A3, CYP3A4,
PRLR, PTGS1, DSG3, CD34, ADRA2A, CTSD, TUBB1, TLR3, HLA-A, CCL4, KCNQ4, HMOX1, ALOX15, KIR2DS1, NANOG, ITGB3, P2RY12, VASP, LTF, NRG1, BCKDHB, KRT5, MKI67, MIR376C, TNFRSF8,
DMD, PTGDS, BDNF, ALOX12, BECN1, HTR1A, CD4, FKBP4, NOS3, VEGFA, TSPO, ANGPT1, CD1D, IL23A, ALOX5AP, PRDX2, PTGS2, KLF2, CALR, SERPINB3, RGS7, ZAP70, TPH2, FURIN, PRDX3,
LEP, WT1, TMSB4X, HTR2A, HFE, FLI1, CHI3L1, PPIA, INS, APOH, ITGA2, ITGA2B, RHCE, CYP1A1, MASP1, HSPD1, MTHFR, HMGB1, EWSR1, TNFRSF9, IL6, NFE2L2, IGK, PTPRC, NOD1,
LTA4H, TIMP1, EGLN1, IL10, VAMP8, TNF, CD28, ADIPOQ, ALB, LGALS3, ABCB1, TP53, NR3C1, F2RL3, BNIP3, TNFSF9, LAMP1, SDC1, LBR, NTRK2, NEFM, SLC3A2, ANGPT2, APP, LIF,
TNFRSF18, DRD4, CRHR1, HLA-B, RPA1, LAMP2, SELP, VRK1, RHD, SOD1, IDO1, SULT1E1, CXCL8, EDN1, HBA1, CRP, TIMP2, ALOX5, GHRL, INVS, FCGR3B, CES1P1, HBA2, MOG, FKBP5,
ESR1, CYP2C19, CCL18, ADRA1A, TLR4, S100A1, KEAP1, MLANA, ARG2, LTB4R, FCGR2A, GAD2, PRAME, SLC7A4, CHRM1, BIRC5, TYR, KLRB1, OXTR, P2RY1, TSN, PON1, YWHAQ, NPY, P2RX7,
TH, HNRNPA2B1, CALB2, DECR1, KIR3DL1, POU5F1, NAPSA, PRRX2, BUB1B, IL7R, EZR, CDX2, GP6, EPCAM, FAAH, MUC2, CCND1, GAD1, SLC6A4, LCAT, EGFR, PML, MPO, KCNQ5, NFU1,
PPARGC1A, LTC4S, SIRPA, NTRK1, IL17A, MOK, GATA3, CHRM3, PDCD1, ATP1A2, SERPINA1, GP1BA, COMT, SPATA2, BCL2L11, MIR96, PMEL, TLR2, CFTR, MIF, TRIM21, HRH1, AHSP, KLRK1

Set: reactivity
